# HP_FACIAL_GRIMACING

Organism: Homo sapiens
Source: MSigDB 2026.2.Hs, Human Phenotype Ontology

Facial grimacing

Members (13):
- ALDH7A1 (aldehyde dehydrogenase 7 family member A1)
- ATXN8 (ataxin 8)
- ATXN8OS (ATXN8 opposite strand lncRNA)
- CP (ceruloplasmin)
- CREBBP (CREB binding lysine acetyltransferase)
- EP300 (EP300 lysine acetyltransferase)
- GATAD2B (GATA zinc finger domain containing 2B)
- GLI3 (GLI family zinc finger 3)
- LRIG2 (leucine rich repeats and immunoglobulin like domains 2)
- PANK2 (pantothenate kinase 2)
- PDE2A (phosphodiesterase 2A)
- PLPBP (pyridoxal phosphate binding protein)
- PNKD (PNKD metallo-beta-lactamase domain containing)

Exact source: HP:0000273
